# rhabdomyosarcoma

Organism: Homo sapiens
Source: Harmonizome dataset DISEASES Text-mining Gene-Disease Association Evidence Scores
Set type: disease
Association: gene-disease associations from automated text-mining of biomedical literature
Measurement: association by text-mining

Genes (414):
PAX3, MYOG, PAX7, MYOD1, RHD, MB, FOXO1, EWSR1, IGF2, MYF5, TP53, PTCH1, ENO2, MDM2, MYF6, FLI1, CD99, GLI1, IGF1R, MYCN, IGFBP6, WT1, FGFR4, ARHGEF25, RDM1,
TOP1, SYP, CALD1, NCAM1, AKT1, TSRM, PTPRC, MTOR, CDK4, NF1, HRAS, FAM193B, SS18, MYEF2, CD34, ALK, ALKBH6, ANKRD2, SMARCB1, CDKN1C, DUX4L6, SMO, CKM, AFP, CCNB3,
FOXF1, ACTL6A, MCRIP2, SHH, SUFU, GOLPH3L, LRFN3, TIMM10, FOXD4L3, FOXD4L1, GLI2, MET, HEY1, DUX4L8, HHIPL2, EML5, EIPR1, FOXP2, GFAP, SIX1, EIF4EBP1, TEAD1, MSC, TNFSF10, SMUG1,
YAP1, IGF1, LACTB2, FN1, ENO3, DES, JDP2, SRMS, HHIPL1, CD55, FOXJ3, RNF167, EZH2, AARSD1, ABCB1, FOXD4, IGHG4, STIM1, SSX1, HMGA2, ZSCAN4, OS9, BUB1B, HES6, FOXL1,
DICER1, NRAS, TTF1, SMARCD2, DYRK1B, TANC1, XAGE2, LATS1, EZR, FOXB1, CCND1, SUV39H1, CKMT1A, BCOR, HGF, LBX1, CKMT2, INSRR, ILK, FOXN2, SLC16A4, FHL2, CKMT1B, SLC67A1, KRAS,
XAGE1B, FOXN4, GPC5, BAX, AP2B1, BCL2L1, SLC16A3, BMP8A, ESD, ASCL2, PIDD1, DNAJA4, NCOA2, RB1, PAX2, CASP3, CDKN1A, ETV1, PDGFRA, FOXO4, CALB2, RPLP1, FOS, SLC5A7, CASP8,
JUN, TANC2, MYL4, FOXK2, MLANA, ZNF675, NAB2, CKB, TFAP2B, CDKN2A, IHH, ULBP2, DDX1, INHA, EPHB4, ULK3, CDH15, NAP1L4, CASP9, NOTCH1, FOXR1, FNDC5, OLFM1, PIK3CA, ENOX2,
TTN, CAV3, CTAG1A, B3GAT1, E4F1, ALPG, ALPP, FOXP4, ALPL, ALX3, BIRC5, CTAG1B, KIF18A, FLT1, EPHA3, SMARCA4, FOXD2, CNR1, GADD45A, HHIP, ETF1, THY1, GLI3, DHH, ERBB2,
CCN3, MSTN, SMARCC2, PYDC1, NTRK3, NANOG, NCOA1, CXCL12, GRIN3B, MYL6, HTRA2, INSR, MMP2, MGMT, MAP3K10, GPT, HBA1, EGFR, ACKR3, RPL19, GREM1, CXCR4, SKIL, IRX1, RANGRF,
ASCC3, HBA2, MYL1, PAX5, SPOCK1, C19orf48P, EPHB3, CTNNB1, YY1, FLII, LIFR, UTS2, DNM3, TNNT2, CHRNG, ANXA5, IRS1, ITGA4, HES7, CCN1, EHD1, NEU1, MIR203A, AURKA, SOS1,
FOXO6, PTPN11, PCNA, TFE3, MAGEA6, IGFBP2, SMAD4, SKP1, PDGFC, E2F7, JAK1, PRKCI, CASP10, NFYB, YEATS4, MYOM2, SRC, ABRA, IGHG1, CCR4, NES, FOXN3, EMG1, HSP90AA1, FGF19,
PIWIL2, FOXI1, IRX3, TAGLN, SLAMF6, NEB, MDK, LYZ, MYC, FAM3C, ERH, ACTB, LGALS4, MAPK3, H3-7, RAC3, FOXF2, FOXA3, MAP2K4, SMARCC1, RAC1, XIAP, EPHA2, SLC5A8, H3-3B,
H3-3A, STIM2, DAPK1, WNT2, CBX3, EIF4E, BIRC2, F8, PDGFB, MOCS2, CERT1, VEGFA, PIAS2, CCN2, MAGEA3, TIE1, MST1R, TACC1, TH, DDX6, PHLDA2, CD68, TPM1, HES5, ABCC1,
FUS, ALPI, IL2, ENO1, FOXJ2, SOX2, RPS6KB1, ITGA2, DEPTOR, NR0B1, EIF4B, IGHV3-30, ELMO1, FADD, FAU, SMARCE1, HES3, MVP, ANKRD1, IGFBP3, KAT2B, EFNB2, POU2F1, TGFBR2, ODC1,
GRM8, MKI67, ACTG1, ETV6, SPEN, DNAH8, MEF2C, STAT1, ACVR2B, WNT6, LRP1B, TYROBP, KCNA5, ENDOG, UCP3, AGO2, BMF, MAX, CHRND, TSN, TDP1, SHD, NFATC2, PARD6A, P4HTM,
WRNIP1, TACC3, FRS2, POSTN, COPS5, CA9, PRDX4, MIR19A, SPRY1, THBS2, DUSP6, EFNA1, CPT1A, ARHGEF12, SKP2, OSCAR, ADAM12, PCCA, TP53INP1, CYCS, AHCY, ITM2A, TNNI3, MMP1, POPDC1,
DDIT3, SFRP2, JUP, NOCT, DAXX, YBX1, GATA6, SCAI, DCAF7, BIN1, IGFBP5, FGFR1, COL3A1, HMGA1
